GO term: ciliary neurotrophic factor-mediated signaling pathway
Species: Bos taurus
Database: Gene Ontology annotations
Description: The series of molecular signals initiated by the binding of a ciliary neurotrophic factor (CNTF) to its receptor on the surface of a target cell, and ending with the regulation of a downstream cellular process, e.g. transcription.
Identifier: GO:0070120
Synonyms: ciliary neurotrophic factor-mediated signalling pathway; CNTF-mediated signaling pathway
Parent terms: is a cytokine-mediated signaling pathway
Aspect: biological process
Evidence codes: IBA biological aspect of ancestor; IEA electronic annotation

Genes annotated directly (1):
- CNTF (ciliary neurotrophic factor): involved in, IEA; IBA

Genes annotated directly: involved in, IEA (7):
CNTFR IL27 IL6R IL6ST JAK2 LIFR STAT3
